Organism: Homo sapiens
Source: ChEA3 tissue library, retina
Content: genes co-expressed with the factor in samples of this tissue

Co-expressed genes (300):
SYNJ2, FBLIM1, CHST7, FHOD1, NQO1, STC2, MAP3K14, VDR, CD44, S100A6, SNX9, PFN1, EPHA2, PPP1R18, ITGA3, ESYT1, SERPINB8, HEXIM1, CYP2F2P, PLIN3, SLC38A2, MICAL2, VASP, CAP1, GNA12,
EMP3, MSRB3, GPR39, NKX2-5, NIBAN2, TICAM1, ERAP1, S100A13, ELK1, PLP2, CAV1, SH3BP1, CAVIN1, AHRR, SLC25A43, SIX1, MAFG, LGALS1, HPCAL1, IKBKE, G6PD, KRT18, PLCB3, SVIL2P, STEAP3,
CCDC102A, LIF, SHC1, BCAR3, CNN2, LRRC8E, CMTM3, ASAP1, MYOF, CSRP1, ELK3, TOR4A, FHL2, RARG, ISY1-RAB43, UCN2, MT1JP, FOXC2, ITGB1P1, TWF2, NECAP2, ERRFI1, SZRD1, RGS19, CKLF-CMTM1,
ILK, CLIC1, PEDS1-UBE2V1, NMI, SNX7, S100A3, ELL, FLNA, TM4SF1, DOK1, BATF3, VCL, ACTR3, BICC1, FHL3, ARHGEF28, S100A16, HDAC7, GLIS1, HMGA1, EIF3I, RASA3, CD58, ISG15, ITGB1,
TRIM25, CLCF1, SLC1A5, CC2D1B, TMEM43, LRRC42, LPCAT2, ETHE1, LOXL2, TK2, LMNA, IRF2BPL, DRAP1, PPM1F, TPCN1, RP11-550F7.1, DLC1, CELSR1, ZYX, RBCK1, RRAS, BAG3, S100A10, POFUT1, THSD4,
ANXA2, PRR16, PTGER4, PLK2, RRAS2, ACO1, CSF1, WBP1LP2, KCNN4, SLC22A1, DYSF, MRC2, EBI3, RGS4, FKBP1A, ULBP2, EHD2, SH3KBP1, VEGFC, TLN1, FAM114A1, TBC1D2, ZDHHC7, CPNE1, USB1,
NGF, SLC29A1, AXL, EIF5A, FXYD5, TRIOBP, TGFB1I1, LAMP1, HSD17B1P1, SERTAD1, RUNX2, PCYT1A, RP11-686D22.7, AIFM2, TAP2, PRSS23, AC108463.2, OSMR, MICB, DSG2, CMTM1, RSU1, RAB43, STT3A, TGM2,
CYFIP1, ARPC1B, MGAT4B, CCDC190, ANO10, S100A11, CAPZA1, KCNJ5-AS1, RIGI, GANAB, CFL1, LTBP4, TAX1BP3, TFE3, FLOT1, TRIM14, PIP5KL1, TGOLN2, ICAM3, C10orf55, STK17A, SQSTM1, STIMATE, ATIC, CAPN2,
DLG5, ITGA5, BCL10, SIX4, UBASH3B, REXO2, APOBEC3B, CCN1, KLHL5, ADISSP, NIP7, PAQR7, IFNWP19, ARF6, CPNE2, TNFRSF1A, INHBA, ARHGAP18, UTP4, MMP2, C12orf75, UGDH, RIN1, RPS2P5, ADK,
ACTB, GFPT2, SH3RF1, SLC20A1, MT2A, NANS, MSN, SPATA2L, TMEM44, AC234582.2, IL23A, ZNF575, MTMR11, ADAT3, TAGLN2, EVI2A, SYNC, UBE2Z, ITGB5, ULBP3, KCNK2, SLC23A3, WNT5B, PLEKHF1, UBE2V1,
VCAN, ATG101, WASF2, NAP1L4P1, SEC24D, CREB3L2, SLC16A13, PPM1M, LAMC1, RHOA, RP11-686D22.3, ATP8B2, TNFRSF12A, FOXD1, GNAI2, ECE1, CHMP1A, RP11-33O4.2, STK17B, FOSL1, SIPA1, SP6, MTHFD1L, TEAD4, WASHC5,
COTL1, SDC4, FAM86DP, GBP3, CD109, TAGLN2P1, NFKB2, RPL12P14, TEP1, SH3BP4, THOC6, BAX, CD59, ALG1L6P, MOB3C, TAF6, IKBKG, RHOC, TRIM16, CREB3L1, SVIL, BCL3, MSANTD3, SLC9A5, DSTN

Transcription factor: SNAI1 (snail family transcriptional repressor 1)
